GO term: histone H3Y41 kinase activity
Species: Canis lupus familiaris
Database: Gene Ontology annotations
Description: Catalysis of the reaction: histone H3-tyrosine (position 41) + ATP = histone H3-phosphotyrosine (position 41) + ADP. This reaction is the addition of a phosphate group to the tyrosine residue at position 41 of histone H3.
Identifier: GO:0035401
Synonyms: histone H3-Y41 kinase activity; histone kinase activity (H3-Y41 specific); histone tyrosine kinase activity (H3-Y41 specific); histone-tyrosine kinase activity (H3-Y41 specific)
Parent terms: is a protein tyrosine kinase activity; is a histone H3 kinase activity
Aspect: molecular function
Evidence codes: IEA electronic annotation

Genes annotated directly (1):
- JAK2 (Janus kinase 2): enables, IEA
